microRNA set: MKLN1
Species: Homo sapiens
Database: miEAA, miRTarBase mature

microRNAs (97):
hsa-miR-106a-3p, hsa-miR-548j-5p, hsa-miR-1267, hsa-miR-548aq-5p, hsa-miR-16-1-3p, hsa-miR-449a, hsa-miR-548w, hsa-miR-374b-3p, hsa-miR-100-5p, hsa-miR-340-5p, hsa-miR-513a-5p, hsa-miR-651-3p, hsa-miR-1252-5p, hsa-miR-5698, hsa-miR-548as-5p, hsa-miR-223-5p, hsa-miR-34a-5p, hsa-miR-5691, hsa-miR-548av-5p, hsa-miR-548c-3p, hsa-miR-6880-5p, hsa-miR-548y, hsa-miR-124-3p, hsa-miR-548ar-5p, hsa-miR-324-5p,
hsa-miR-8071, hsa-miR-216a-3p, hsa-miR-3165, hsa-miR-142-3p, hsa-miR-143-5p, hsa-miR-3529-3p, hsa-miR-504-3p, hsa-miR-575, hsa-miR-3194-3p, hsa-miR-548o-5p, hsa-miR-548ab, hsa-miR-3924, hsa-miR-27a-3p, hsa-miR-548i, hsa-miR-34c-5p, hsa-miR-6805-3p, hsa-miR-744-3p, hsa-miR-320b, hsa-miR-5583-3p, hsa-miR-548l, hsa-miR-4423-5p, hsa-miR-367-5p, hsa-miR-8055, hsa-miR-8054, hsa-miR-548d-5p,
hsa-miR-6858-3p, hsa-miR-548k, hsa-miR-548ad-5p, hsa-miR-567, hsa-miR-142-5p, hsa-miR-559, hsa-miR-5590-3p, hsa-miR-4686, hsa-miR-3681-3p, hsa-miR-6499-3p, hsa-miR-4517, hsa-miR-3652, hsa-miR-101-3p, hsa-miR-6733-3p, hsa-miR-548au-3p, hsa-miR-128-3p, hsa-miR-297, hsa-miR-3140-3p, hsa-miR-5191, hsa-miR-548c-5p, hsa-miR-511-3p, hsa-miR-548a-5p, hsa-miR-3135b, hsa-miR-548ay-5p, hsa-miR-376c-5p,
hsa-miR-122-5p, hsa-miR-4676-5p, hsa-miR-548ak, hsa-miR-6501-5p, hsa-miR-548am-5p, hsa-miR-4430, hsa-miR-155-5p, hsa-miR-5002-5p, hsa-miR-539-3p, hsa-miR-889-3p, hsa-miR-3154, hsa-miR-548ap-5p, hsa-miR-4496, hsa-miR-548ae-5p, hsa-miR-548au-5p, hsa-miR-548h-5p, hsa-miR-376b-5p, hsa-miR-449b-5p, hsa-miR-548bb-5p, hsa-miR-548b-5p, hsa-miR-144-3p, hsa-miR-485-3p
